Organism: Homo sapiens
Source: Harmonizome dataset GeneRIF Biological Term Annotations
Set type: biological term
Association: gene-biological term associations from literature-supported statements describing functions of genes
Measurement: association by literature curation

Genes (267):
SMAD4, ERP29, TNFSF10, THOP1, MAP3K5, BAK1, MAPT, TCF12, MYD88, HGSNAT, NOD2, IL6, CASP1, APOE, MAP1LC3A, ATM, ACHE, GPHN, P2RX5, POR, ALK, KCNIP1, SIN3B, S100B, IL1B,
PPARGC1A, S100A12, SQSTM1, DDR1, DNM1L, STOM, CXCL8, CHEK2, CTBP1, ADRA1B, P2RY1, LMAN1, BCL2L1, CAV2, APLP1, SFTPD, MMP2, PDZK1, RAPH1, CASP9, UBE3A, PML, MAVS, TERT, SDC4,
SLBP, DOK2, TRAF6, CYCS, PRNP, MIF4GD, GJB2, ABCG2, STIM1, TP53, BAG5, SAMHD1, H3-4, HTRA2, ABCA1, MEFV, FASLG, SLC15A2, EHD1, LRP5, HIF1A, TEK, RIPK1, NCOR2, RUVBL1,
CASP2, SLCO4A1, TPH2, P2RX7, STAT1, JAK2, NFKB1, PTPRS, CASP8, ITGA2B, PSIP1, NCOR1, RUVBL2, SLC6A4, TIMP4, LTF, CASP3, BRCA1, MRC1, PIK3CA, FHOD1, TRAF2, TNF, ALS2, SLC6A3,
VHL, KCND2, TIFA, DDX1, CDKN2A, DLG1, TOPBP1, SLC9A3, MAP4K5, TNFRSF4, KCNIP2, ITGB3, STUB1, IDE, ATRIP, TP53BP1, PLOD2, NXF1, DNAJB4, ITGB2, FAS, DRD1, TRPV4, STAT5B, P2RY11,
TNC, CRYAB, SMAD3, AQP3, PAX8, RIOX1, DRD2, OPRK1, APC, HNRNPD, CD209, ARRB2, UBE2I, APP, GP6, HMOX1, RNF4, PALB2, ERBB3, C4BPB, DAXX, KMT2A, STIM2, SASS6, SCTR,
CARD11, SCARB1, PIAS4, NLRP3, SLC30A3, EGFR, FXYD1, NHERF1, RUNX1, SNCA, ABL1, XIAP, BCL2, TCF3, CORO1C, CXCR4, SLC6A1, PIK3CB, RUNX1T1, OPRM1, NPM1, CAV1, CACNA1C, PANX1, NOD1,
CIITA, IRF3, CXCL12, CBFA2T2, SNCAIP, HSPB1, HSF1, TICAM1, ERN1, TNFRSF12A, HSPA4, ANXA5, GNAI2, TP63, PYCARD, TOR1A, TPPP, TK1, ADORA2A, SHH, TLR2, GNL3, HIPK2, DNMT3B, STAT5A,
PSAP, MDM2, ATP2A1, JUN, IQGAP1, MECP2, MECOM, SOD1, RNF41, BCR, HSPA8, APPL1, VDAC1, BRMS1, IKBKG, FES, SH3GLB1, SACS, S100A4, OLR1, ANGPT1, CBFA2T3, RAD51, CTBP2, CCR5,
PMEL, FIS1, APCS, SP7, SDC2, MX1, MYC, ANGPT2, LRP6, BAX, PTGFRN, COL13A1, PLP1, FGF2, MEP1B, NME1, EFNB1, NGFR, TFAP2A, LCMT2, TNFSF13, DOK1, PDE4D, OPRD1, MMP14,
LMNA, PF4, RIPK2, PANX2, B2M, MBL2, BID, TP73, SUMO1, PLN, PKD2, GJA1, CEBPA, APOBEC3G, UBC, APPL2, AGXT

Gene set: oligomerization
